Organism: Homo sapiens
Source: GeneSigDB
Tissue: Lung
Study organism: Human
Platform: Custom cDNA Array
Source paper: PMID 15149732, table21

Genes (6):
CDK6, MAGEA10, NELL2, PHLDA1, PLCB4, PTPRK

Signature: Lung_Turney04_7genes
Table 2. Genes under-expressed in DMS-79 cells compared to SCLC lines that do not produce ACTH
